regulation of secondary metabolic process
Aspergillus nidulans FGSC A4, Gene Ontology annotations

Any process that modulates the frequency, rate or extent of secondary metabolism, the chemical reactions and pathways involving compounds that are not necessarily required for growth and maintenance of cells, and are often unique to a taxon.

Identifier: GO:0043455
Synonyms: regulation of secondary metabolism
Parent terms: is a regulation of metabolic process
Regulates: regulates secondary metabolic process
Child terms with annotated genes: positive regulation of penicillin metabolic process (9); regulation of secondary metabolite biosynthetic process (32)
Aspect: biological process
Evidence codes: IMP mutant phenotype; ISS sequence or structural similarity

Genes annotated directly (3):
- mdpE: acts upstream of or within, ISS PMID:21351751
- pkaA: acts upstream of or within, IMP PMID:11156981
- rsmA (protein rsmA): acts upstream of or within, IMP PMID:22283524

Further genes annotated to more specific terms (30):
- palA
- gpgA (protein gpgA)
- palC
- fluG (extracellular developmental signal biosynthesis protein FluG)
- palB
- lreA (GATA transcription factor LreA)
- palF
- napA
- ANIA_07252 (adaptor protein STE50)
- steA (sexual development transcription factor SteA)
- fadA
- ANIA_08741 (protein mtfA)
- ANIA_06749 (protein llmF)
- rcoA (protein rcoA)
- brlA (C2H2 type transcription factor BrlA)
- flbA (developmental regulator FlbA)
- ANIA_09399 (protein cclA)
- ANIA_02269 (protein steC)
- ste7 (protein ste7)
- aflR
- ANIA_05028 (protein ppoC)
- fphA (protein fphA)
- sfaD (G protein subunit beta)
- stcS
- esa1
- velB (protein velB)
- laeA (protein laeA)
- ANIA_04570 (protein rtfA)
- mpkB (mitogen-activated serine/threonine-protein kinase mpkB)
- hdaA (histone deacetylase HDA1)
